Organism: Homo sapiens
Source: Enrichr library Virus-Host PPI P-HIPSTer 2020
Set type: human proteins that interact, or are predicted to interact, with a virus or viral protein
Resource: http://phipster.org/

Genes (37):
- ILK (integrin linked kinase)
- TERF1 (telomeric repeat binding factor 1)
- ANKRD20A1 (ankyrin repeat domain 20 family member A1)
- TK1 (thymidine kinase 1)
- STAT1 (signal transducer and activator of transcription 1)
- TNKS2 (tankyrase 2)
- ANKRD17 (ankyrin repeat domain 17)
- TANC2 (tetratricopeptide repeat, ankyrin repeat and coiled-coil containing 2)
- VCP (valosin containing protein)
- STAT3 (signal transducer and activator of transcription 3)
- PSMC6 (proteasome 26S subunit, ATPase 6)
- ESPN (espin)
- TAP2 (transporter 2, ATP binding cassette subfamily B member)
- BRCA1 (BRCA1 DNA repair associated)
- RIPK4 (receptor interacting serine/threonine kinase 4)
- KATNAL2 (katanin catalytic subunit A1 like 2)
- ASB3 (ankyrin repeat and SOCS box containing 3)
- ASB15 (ankyrin repeat and SOCS box containing 15)
- ANK1 (ankyrin 1)
- UBC (ubiquitin C)
- KIDINS220 (kinase D interacting substrate 220)
- TERF2 (telomeric repeat binding factor 2)
- SRC (SRC proto-oncogene, non-receptor tyrosine kinase)
- ANKRD20A4P (ankyrin repeat domain 20 family member A4, pseudogene)
- PPP1R12B (protein phosphatase 1 regulatory subunit 12B)
- PSMC4 (proteasome 26S subunit, ATPase 4)
- ATM (ATM serine/threonine kinase)
- GRB2 (growth factor receptor bound protein 2)
- ASB4 (ankyrin repeat and SOCS box containing 4)
- ANK2 (ankyrin 2)
- ANKRD19P (ankyrin repeat domain 19, pseudogene)
- ANK3 (ankyrin 3)
- NOTCH4 (notch receptor 4)
- PSMC1 (proteasome 26S subunit, ATPase 1)
- BCS1L (BCS1 ubiquinol-cytochrome c reductase complex chaperone)
- ATAD3A (ATPase family AAA domain containing 3A)
- ASB5 (ankyrin repeat and SOCS box containing 5)

Gene set: Human rhinovirus A24 2C
